Organism: Homo sapiens
Source: Orphanet rare diseases and associated genes

Associated genes (2):
- GATA6 (GATA binding protein 6): disease-causing germline mutation(s), PMID:19666519 PMID:38351237
- TBX1 (T-box transcription factor 1): disease-causing germline mutation(s), PMID:14585638 PMID:29509905

Disease: Common arterial trunk with aortic dominance
Identifier: ORPHA:665044
Parent terms: is a Common arterial trunk
